glutathione-mediated detoxification Homo sapiens PWY-4061
Homo sapiens, Enrichr library HumanCyc 2016

Set type: genes taking part in a curated pathway
Resource: http://humancyc.org/

Genes (24):
ANPEP, GGH, GSTA1, GSTA2, GSTA3, GSTA4, GSTA5, GSTK1, GSTM1, GSTM2, GSTM3, GSTM4, GSTM5, GSTO2, GSTP1, GSTT1, GSTT2, GSTT4, GSTZ1, KYAT1, KYAT3, MGST1, MGST2, MGST3
